# autosomal recessive spinocerebellar ataxia 10

Organism: Mus musculus
Source: Alliance of Genome Resources disease annotations
Evidence codes: IEA electronic annotation

An autosomal recessive cerebellar ataxia that is characterized by ataxia, dysarthria, nystagmus and marked cerebellar atrophy, has material basis in mutation in the ANO10 gene.

Associated genes (1):
- Ano10 (anoctamin 10): implicated via orthology, IEA based on ANO10 (Hsa)

Identifier: DOID:0050999
Synonyms: SCAR10
Parent terms: is a autosomal recessive cerebellar ataxia
